NXNL1 (Homo sapiens): relations recorded in curated interaction databases

NXNL1 interacts with POT1 (IntAct/BioGRID) [PMID 21044950]; TERF1 (IntAct/BioGRID) [PMID 21044950]; TERF2 (IntAct/BioGRID) [PMID 21044950]; TERF2IP (IntAct/BioGRID) [PMID 21044950].